positive regulation of G2/MI transition of meiotic cell cycle
Sus scrofa, Gene Ontology annotations

Any signaling pathway that activates or increases the activity of a cell cycle cyclin-dependent protein kinase to modulate the switch from G2 phase to MI phase of the meiotic cell cycle.

Identifier: GO:0110032
Parent terms: is a regulation of G2/MI transition of meiotic cell cycle; is a positive regulation of meiotic cell cycle phase transition; is a positive regulation of cell cycle G2/M phase transition
Regulates: positively regulates G2/MI transition of meiotic cell cycle
Aspect: biological process
Evidence codes: IBA biological aspect of ancestor

Genes annotated directly (2):
- CDC25C (cell division cycle 25C): involved in, IBA
- CDC25A (cell division cycle 25A): involved in, IBA
